# GO0005391 sodium:potassium exchanging atpase activity

Organism: Homo sapiens
Source: miEAA, miRWalk GO mature

microRNAs (25):
hsa-miR-26b-5p, hsa-miR-18a-5p, hsa-miR-340-5p, hsa-miR-92a-3p, hsa-miR-100-5p, hsa-let-7b-5p, hsa-miR-320a-3p, hsa-miR-148b-3p, hsa-miR-122-5p, hsa-miR-99a-5p, hsa-miR-128-3p, hsa-miR-186-5p, hsa-miR-23b-3p, hsa-miR-760, hsa-miR-192-5p, hsa-miR-30d-5p, hsa-miR-93-3p, hsa-miR-197-3p, hsa-miR-7-5p, hsa-miR-26a-5p, hsa-miR-193b-3p, hsa-miR-484, hsa-miR-196a-5p, hsa-miR-335-5p, hsa-miR-10a-5p
